positive regulation of interferon-alpha production
Bos taurus, Gene Ontology annotations

Any process that activates or increases the frequency, rate, or extent of interferon-alpha production.

Identifier: GO:0032727
Synonyms: up regulation of interferon-alpha production; up-regulation of interferon-alpha production; upregulation of interferon-alpha production
Parent terms: is a positive regulation of type I interferon production; is a regulation of interferon-alpha production
Regulates: positively regulates interferon-alpha production
Aspect: biological process
Evidence codes: IBA biological aspect of ancestor; IDA direct assay; IEA electronic annotation; ISS sequence or structural similarity

Genes annotated directly (6):
- DHX9 (DExH-box helicase 9): involved in, IEA; ISS
- HMGB1 (high mobility group box 1): involved in, IDA PMID:17417641
- HSPD1 (heat shock protein family D (Hsp60) member 1): involved in, IBA
- IRF3 (interferon regulatory factor 3): involved in, ISS
- NMB (neuromedin B): involved in, IEA; ISS
- TLR9 (toll like receptor 9): involved in, IEA; ISS

Genes annotated directly: involved in, IEA (14):
- CHUK (component of inhibitor of nuclear factor kappa B kinase complex)
- DHX36 (DEAH-box helicase 36)
- IFIH1 (interferon induced with helicase C domain 1)
- IRF5 (interferon regulatory factor 5)
- IRF7 (interferon regulatory factor 7)
- MAVS (mitochondrial antiviral signaling protein)
- MMP12 (matrix metallopeptidase 12)
- NMBR (neuromedin B receptor)
- PTPN22 (protein tyrosine phosphatase non-receptor type 22)
- SETD2 (SET domain containing 2, histone lysine methyltransferase)
- TBK1 (TANK binding kinase 1)
- TLR3 (toll like receptor 3)
- TLR7 (toll like receptor 7)
- TLR8 (toll like receptor 8)
